Gene set: Mouse 365 Oligo
Species: Mus musculus
Database: Enrichr library Allen Brain Atlas 10x scRNA 2021
Set type: marker genes of a cell type
Resource: https://portal.brain-map.org/

Up-regulated or higher (323):
Ank3 Ankrd28 Phlda3 Abca2 Rffl Papss1 Kmt5a Elovl7 Mapk3 Wnk1 Slc71a2 Tnik Heatr3 Frmd4b Sema4d Ssna1 P4hb Herpud2 Tbcel Wdr20 Nfasc Tbc1d32 G2e3 Paqr8 Hmgcs1
Itch Nbas Hmgn2 Birc2 Ss18 Snx15 Slk Dicer1 Efnb3 Peli1 Pak5 Sptssa Tesk2 Taldo1 Rdx Rbpj Cwc15 Dnajb12 Asrgl1 Ninj1 Septin4 mt-Nd4 Pgap2 Grb14 Cdk19
Abl1 Urm1 Map7d1 Ephb1 Ankib1 Mbp Pals1 Onecut2 Golga7 Syt11 Atat1 Ttll5 Lcorl Cldnd1 Slc6a8 Fam107b Gm20687 Ncor2 Dnajb2 Wbp1 Snapin Commd6 Snx30 mt-Cytb Kat2b
Ppp2r2a Exog Fbxo32 Stmp1 Lgi3 Rcbtb1 Txndc16 Msmo1 Pde7a Mmd2 Nckap5 Strn Slc22a23 H2bc4 Samd4b Mtmr2 Ftl1 Tsc22d4 Mapk8ip1 Bmp1 Gna12 Dnm2 Nras Stard3nl Desi1
Plekha1 Bcar1 Ddr1 Ss18l2 Micall1 Sema6a Smim20 Ypel2 Arhgap23 Slc10a7 Sh3glb1 Ddit4 Arl2 Phactr3 Gpr137c mt-Atp6 Malat1 Atl3 Plat Ftl1-ps1 Ctsl Med27 Secisbp2l Nipa1 Smurf1
Specc1 Myo18a Dram2 Tmeff2 Rictor Pcyt2 Rnf130 H2aj Slc25a1 Kif13a Rnf13 Rab31 Ttyh1 Enpp2 Idi1 Reep3 Znrf1 Efcab14 Gnb4 mt-Co1 Smad7 Dusp7 Dnajc24 Igsf8 Phlda1
Zfp740 Vps37a Gatm Dact1 Cd81 Phlpp1 Tspan2 Cpox Tmem141 Dip2a Rgs3 Map4k4 Kazn Sbf1 Ralgds Vgll4 Gng12 Bace1 Fut8 Leprot Erbin Dock10 Qki Aldh3a2 Dhcr24
Cyp51 Stk39 Map6d1 Jam3 Prdx1 Degs1 Atp6v0a2 Selenof Capn5 Ccnyl1 Zdhhc9 Shroom2 Zfp608 Tle1 Bpgm Iffo1 Gab3 Myo1d Map7 Naaladl2 Kndc1 1600012H06Rik Creb5 Fads1 Ppp2r3a
Cyb5a Rap2a Mtf1 Ctps1 Marchf8 Slc44a1 Npc2 Mical3 Phc1 Dusp15 Fgfr2 Sh3gl3 Kat6a Bin1 Llgl1 Marcksl1 2610035D17Rik Rhoa Fryl Usp30 Wipi1 Eeig1 Ano4 Sema4f Cadm4
Ubl3 Pcbp4 Tssc4 Ppdpf Rnf220 Paqr4 Entpd5 Ell2 Atosa Aatk Slc12a2 Josd2 Ctdsp2 Sppl2b Lzts2 Ankrd44 Lgmn Otud7b Agap1 Sirt2 Mtcl2 Pacs2 Sat1 Agpat4 Adipor1
Ctr9 Gkap1 Picalm Plcl1 Kif13b Mms19 Itgb8 Arpc1a Cilk1 Ppp1r16b Csad Arhgef2 Mpp2 Daam1 AU040320 Tlcd3a Cdr2l Elovl6 Mdm2 Rassf8 Tet1 Dnajc17 Card19 Tmem258 Zfand6
Dazap1 Jakmip3 Clic4 Slain1 Hipk2 Foxn3 Garre1 Fbxo8 Serp1 Qdpr Rap1a Usp6nl Lamp1 Chadl Neo1 Fnbp1 Dop1b Ccp110 Tbc1d16 Scarb2 Erf E130308A19Rik Polr3e Sytl2 Baz2b
Lmf1 Ablim2 Tbc1d5 Ptma Tpst1 Tmc7 Rtkn Npat Dennd5a Serinc5 Nherf2 Atp8b1 Abhd17b Shisal1 Rrbp1 Dubr 5031439G07Rik Sypl1 Myo6 Scd2 Ado Eml1 Arid4b

Down-regulated or lower (625):
1500011B03Rik, 1700025G04Rik, 1700030F04Rik, A230057D06Rik, Aak1, Abhd12, Abhd18, Abi2, AC149090.1, AC165953.2, Acadl, Acbd6, Actg1, Actr1b, Actr2, Actr3, Adam22, Adgrb3, Adgrl1, Agtpbp1, Ahcyl2, Ahi1, AI314180, Akap11, Akap6,
Akap8, Aldoa, Alg2, Ank2, Anp32a, Ap2a2, Ap2b1, Ap2m1, Apc, Araf, Arf3, Arhgap32, Arhgef9, Arih1, Arl6ip5, Arpc2, Arpc5l, Asap1, Ash1l, Astn2, Atcay, Atf2, Atf4, Atp1b1, Atp2a2,
Atp2b1, Atp5f1a, Atp5f1b, Atp5if1, Atp5mc1, Atp5mc3, Atp5pd, Atp5pf, Atp6ap2, Atp6v0a1, Atp6v0e2, Atp6v1a, Atp6v1b2, Atp6v1c1, Atp6v1d, Atp6v1e1, Atp6v1f, Atp6v1g2, Atp8a2, Atrx, Atxn10, Azin1, Bag1, Bbln, Bex3,
Bicd1, Borcs7, Brd10, Bsg, Btbd9, Btrc, Cadm1, Cadps, Calm2, Camk2n1, Camsap2, Camta1, Capza2, Cask, Cbx5, Ccdc124, Ccdc88a, Cdc123, Cdk17, Cds2, Celf1, Cend1, Cfap46, Chd3, Chd9,
Chm, Chn1, Clstn1, Clta, Cltb, Cnbp, Cnih2, Cnot6, Cntnap2, Coa3, Copg2, Cox14, Cox5b, Cox6b1, Cox6c, Cox7a2, Cox7a2l, Cox7b, Cox7c, Coxfa4, Cpe, Cpeb3, Cplane1, Cpsf6, Csmd1,
Csmd3, Cspp1, Ctdspl2, Ctnna2, Ctnnd2, Cttnbp2, Cyc1, Cyfip2, Cyrib, Dcaf7, Dclk1, Ddah1, Ddx42, Dennd1a, Dennd5b, Desi2, Dip2c, Dlg4, Dmd, Dnaja1, Dnajb6, Dnajc5, Dnajc6, Dnm1, Dnm1l,
Dock3, Dscam, Dusp3, Dynll2, Dzip3, Edf1, Eea1, Eef1g, Efr3a, Eid1, Eif1ax, Eif3h, Eif4a2, Eif4g3, Eif5a, Eif5b, Eloc, Eml6, Epb41l1, Epm2aip1, Epn1, Etnk1, Evl, Faf1, Fam168b,
Fam171b, Fbxl17, Fbxo9, Fbxw2, Fbxw7, Flywch1, Frmd4a, Ftx, Fus, G3bp2, Gabarapl1, Gabbr1, Gabrb1, Gdi1, Gdi2, Ggnbp2, Ghitm, Glrb, Gls, Gm10036, Cycs, GM26848, Gm4131, Gm9493, Gnai1,
Gnaq, Gng3, Golm2, Gpm6a, Gprasp1, Gria2, Gria4, Grid2, Grm7, Gt(ROSA)26Sor, H2az1, Habp4, Hdgf, Hdgfl3, Hectd4, Heph, Herc1, Higd2a, Hint1, Hnrnpa1, Hnrnpa3, Hnrnph1, Hnrnph3, Hnrnpul2, Homer1,
Hras, Hsp90aa1, Hspa4, Hspa4l, Hspa8, Hsph1, Huwe1, Hycc2, Ids, Ift20, Igf2bp3, Impact, Ipo8, Iscu, Bri3, Itm2c, Kalrn, Kansl1, Kantr, Kcnip4, Kcnma1, Kcnq1ot1, Kcnq5, Kif21a, Kif5b, Kifap3,
Klc1, Klhdc10, Klhl7, Kmt2a, Kpna1, Kras, Lamtor2, Lamtor3, Large1, Lncpint, Lnpk, Lrp1b, Lrrtm4, Lsm1, Luc7l3, Macf1, Macrod2, Map1b, Map2, Map2k4, Mapk1, Mapk8, Mapk9, Mapre3, Marchf1,
Marchf6, Matr3, Mbd5, Mdga2, Mdh1, Med13l, Mef2c, Meg3, Mff, Micu3, Mif, Mindy2, Mlf2, Mllt11, Morf4l2, Pfn2, Mrpl12, Mrpl27, Mtcl1, Mtpn, Mycbp2, Myo5a, Myo9a, Mzt1, Naca,
Nalf1, Nap1l1, Nap1l5, Napb, Ncald, Ncdn, Nckap1, Ncoa1, Ncoa2, Ncoa7, Drg1, Ndrg3, Ndrg4, Ndufa6, Ndufa8, Ndufb10, Ndufb2, Ndufb3, Ndufb5, Ndufs4, Nedd4, Negr1, Nenf, Nfix, Nlgn1,
Nop10, Npdc1, Npepps, Npm1, Nptn, Nrg3, Nrxn1, Nrxn3, Nsd2, Nsf, Ntrk2, Nucks1, Nucleolin, Nudcd3, Nudt3, Oaz2, Ociad1, Ogt, Oip5os1, Olfm1, Opcml, Orc5, Osbpl8, Otub1, Oxr1,
Pak3, Papola, Pbx1, Pclo, Pcmt1, Pcnp, Pcsk1n, Pdcd4, Pde4dip, Pdha1, Pds5b, Pebp1, Pfdn2, Pfdn5, Pgam1, Pgm2l1, Pi4ka, Pias2, Pitpna, Pja2, Pkig, Pkm, Plaa, Plekha5, Pnisr,
Polb, Polr2m, Pomp, Ppia, Ppig, Ppm1a, Ppm1k, Ppm1l, Ppme1, Ppp1cb, Ppp1r2, Ppp1r9a, Ppp3cb, Ppp6r2, Prdx5, Prickle2, Prkacb, Prkar1a, Prkcb, Prkce, Prrc2b, Psip1, Psma1, Pten, Ptms,
Ptpn4, Ptprn, Ptprs, Pura, Purb, Purg, R3hdm2, Rab12, Rab28, Rab39a, Rab3a, Rab6b, Rab7, Rabep1, Rabgef1, Rad23b, Ralbp1, Ralgapa1, Ralyl, Ran, Rangap1, Rapgef2, Rasal2, Rbfox1, Rbm26,
Rfx7, Rheb, Rnf11, Rnf14, Rnf157, Rnf187, Rnps1, Rock2, Rp9, Rpl10a, Rpl11, Rpl17, Rpl18, Rpl19, Rpl21, Rpl22l1, Rpl24, Rpl27-ps3, Rpl28, Rpl3, Rpl31, Rpl34, Rpl35a, Rpl35rt, Rpl36,
Rpl36al, Rpl37, Rpl37a, Rpl38, Rpl5, Rpl8, Rpl9-ps6, Rprd1a, Rprd2, Rps11, Rps14, Rps16, Rps17, Rps18, Rps18-ps5, Rps20, Rps26, Rps28, Rps3a1, Rps4x, Rps6, Rps7, Rsbn1l, Rsf1, Rsrp1,
Rtf1, Rtl8a, Rtn1, Rtraf, Rundc3a, Samtor, Sarnp, Sbf2, Scai, Scamp1, Scamp5, Scmh1, Scn8a, Scoc, Sdha, Sec62, Selenom, Serbp1, Serpini1, Set, Setbp1, Sgcz, Sgip1, Sh3bgrl3, Sh3gl2,
Slc16a2, Slc22a17, Slc23a2, Slc25a12, Slc25a3, Slc25a4, Slc6a1, Smarca2, Smg1, Smim10l1, Smim13, Snap25, Snap47, Snap91, Snhg11, Snu13, Socs7, Sorbs1, Spaca7b, Spag9, Spock2, Sptan1, Sptbn1, Srp9, Srpk2,
Srsf1, Srsf7, Ssh2, St13, Stag1, Stk25, Stmn1, Strbp, Stub1, Stxbp1, Stxbp5l, Sub1, Sumf1, Sumo1, Syn1, Syne1, Syngr1, Synj1, Syt1, Taf1c, Tango2, Taok3, Tardbp, Tcaf1, Tcf20,
Tcp1, Tenm4, Tln1, Tmem132b, Tmem178b, Tmem181a, Tmem191, Tmx4, Tnr, Tnrc6c, Tomm20, Tomm5, Tpi1, Tpm1, Trappc6b, Trappc9, Trim44, Trio, Tsc1, Tsc22d1, Tspan3, Tspan5, Tspan7, Tspyl1, Tspyl4,
Ttc19, Ttc3, Ttc7b, Tubb5, U2surp, Ube2e1, Ube2m, Ube2w, Ube3a, Ube3c, Ubqln2, Ubr3, Ubr5, Uhmk1, Upp2, Uqcc2, Uqcrb, Uqcrh, Use1, Usp34, Usp9x, Vamp2, Vamp4, Vdac1, Vdac2,
Vps13b, Vps41, Vti1b, Wasl, Wbp2, Wdfy3, Wdr47, Wdr7, Ylpm1, Ypel3, Ywhag, Ywhah, Zc3h15, Zcchc14, Zcrb1, Zdhhc20, Zfp106, Zfp148, Zfp365, Zfr, Zmat2, Zranb2, Zwint, Zyg11b
